Set: Mouse Motor Cortex-cluster-Sst+ Pvalb+ Calb2+ GABAergic Neuron
Species: Mus musculus
Database: Enrichr library Azimuth 2023
Set type: marker genes of a cell type
Resource: https://azimuth.hubmapconsortium.org/

Genes (9):
Calb2, Col25a1, Galntl6, Grin3a, Kcnab1, Klf12, Nxph1, Pvalb, Sst
